Disease: congenital myopathy 15
Species: Homo sapiens
Database: Alliance of Genome Resources disease annotations
Description: A congenital myopathy that is characterized by symptom onset soon after birth and that has material basis in heterozygous mutation in the TNNC2 gene on chromosome 20q13. Affected infants are hypotonic and have severe respiratory insufficiency and feeding problems, sometimes requiring mechanical ventilation or tube feeding.
Identifier: DOID:0081347
Synonyms: CMYO15; CMYP15; MYONRI; MYOPATHY, CONGENITAL, WITH NEONATAL RESPIRATORY INSUFFICIENCY
Parent terms: is a autosomal dominant disease; is a congenital myopathy; is a neonatal respiratory failure
Evidence codes: IAGP association of genotype and phenotype

Associated genes (1):
- TNNC2 (troponin C2, fast skeletal type): implicated, IAGP
